# cAMP-dependent protein kinase activity

Organism: Candida albicans SC5314
Source: Gene Ontology annotations
Aspect: molecular function
Evidence codes: IBA biological aspect of ancestor; IDA direct assay; IGI genetic interaction; IMP mutant phenotype; ISS sequence or structural similarity

cAMP-dependent catalysis of the reaction: ATP + a protein = ADP + a phosphoprotein.

Genes annotated directly (2):
- TPK1 (cAMP-dependent protein kinase catalytic subunit TPK1): enables, IDA PMID:9523695; IMP PMID:12553943; ISS PMID:11886556; IBA
- TPK2 (cAMP-dependent protein kinase catalytic subunit): enables, IDA PMID:9523695; IMP PMID:12553943; IGI with SGD:S000006124 PMID:10652099; ISS PMID:11886556; 2 more

Identifier: GO:0004691
Synonyms: 3',5' cAMP-dependent protein kinase activity; 3',5'-cAMP-dependent protein kinase activity; adenosine 3',5'-cyclophosphate-dependent protein kinase activity; cAMP-dependent protein kinase, intrinsic catalyst activity; cyclic AMP-dependent protein kinase activity
Parent terms: is a cyclic nucleotide-dependent protein kinase activity
